# PMC3117129-mp2010119x5.xls-CRS Amg-Unnamed 5 TWIST1

Organism: Homo sapiens
Source: Enrichr library Rummagene transcription factors
Set type: gene sets mined from supplementary tables of open-access papers
Resource: https://rummagene.com/

Genes (105):
- OR8G1 (olfactory receptor family 8 subfamily G member 1)
- PLAT (plasminogen activator, tissue type)
- RASL10B (RAS like family 10 member B)
- AFP (alpha fetoprotein)
- RRP1B (ribosomal RNA processing 1B)
- ASPN (asporin)
- FCGR3A (Fc gamma receptor IIIa)
- FSHB (follicle stimulating hormone subunit beta)
- CNPPD1 (cyclin Pas1/PHO80 domain containing 1)
- CAPN9 (calpain 9)
- OR13G1 (olfactory receptor family 13 subfamily G member 1)
- HR (HR lysine demethylase and nuclear receptor corepressor)
- CBLC (Cbl proto-oncogene C)
- ULBP3 (UL16 binding protein 3)
- QRFPR (pyroglutamylated RFamide peptide receptor)
- NME7 (NME/NM23 family member 7)
- ATXN7L2 (ataxin 7 like 2)
- SLC67A1 (solute carrier family 67 member 1)
- HPCA (hippocalcin)
- PER2 (period circadian regulator 2)
- P2RX4 (purinergic receptor P2X 4)
- WDTC1 (WD and tetratricopeptide repeats 1)
- OR4F3 (olfactory receptor family 4 subfamily F member 3)
- TRAPPC11 (trafficking protein particle complex subunit 11)
- LYSMD2 (LysM domain containing 2)
- AHSP (alpha hemoglobin stabilizing protein)
- RPL19 (ribosomal protein L19)
- CYP2F1 (cytochrome P450 family 2 subfamily F member 1)
- LYZL4 (lysozyme like 4)
- PLXNA4 (plexin A4)
- MFAP3 (microfibril associated protein 3)
- ULBP2 (UL16 binding protein 2)
- GJC2 (gap junction protein gamma 2)
- POLE3 (DNA polymerase epsilon 3, accessory subunit)
- POU3F1 (POU class 3 homeobox 1)
- ULBP1 (UL16 binding protein 1)
- CTDP1 (CTD phosphatase 1)
- TRMT2B (tRNA methyltransferase 2B)
- NID2 (nidogen 2)
- SS18 (SS18 subunit of BAF chromatin remodeling complex)
- HBD (hemoglobin subunit delta)
- ANKRD37 (ankyrin repeat domain 37)
- RHOG (ras homolog family member G)
- STC1 (stanniocalcin 1)
- CD93 (CD93 molecule)
- BPIFA1 (BPI fold containing family A member 1)
- GRK1 (G protein-coupled receptor kinase 1)
- STAG3 (STAG3 cohesin complex component)
- NCF2 (neutrophil cytosolic factor 2)
- HBB (hemoglobin subunit beta)
- OR4F29 (olfactory receptor family 4 subfamily F member 29)
- OR4F21 (olfactory receptor family 4 subfamily F member 21)
- HBA2 (hemoglobin subunit alpha 2)
- CAMK2A (calcium/calmodulin dependent protein kinase II alpha)
- ERAL1 (Era like 12S mitochondrial rRNA chaperone 1)
- WDR93 (WD repeat domain 93)
- PRDM4 (PR/SET domain 4)
- CPLX4 (complexin 4)
- OR1F2P (olfactory receptor family 1 subfamily F member 2 pseudogene)
- OR4C15 (olfactory receptor family 4 subfamily C member 15)
- SLC16A1 (solute carrier family 16 member 1)
- KCNJ14 (potassium inwardly rectifying channel subfamily J member 14)
- COL1A1 (collagen type I alpha 1 chain)
- CYP2F2P (cytochrome P450 family 2 subfamily F member 2, pseudogene)
- PHC2 (polyhomeotic homolog 2)
- KLK8 (kallikrein related peptidase 8)
- ARSA (arylsulfatase A)
- KLK6 (kallikrein related peptidase 6)
- FAT4 (FAT atypical cadherin 4)
- FCGR3B (Fc gamma receptor IIIb)
- GAPDH (glyceraldehyde-3-phosphate dehydrogenase)
- TMED6 (transmembrane p24 trafficking protein 6)
- SUMO1 (small ubiquitin like modifier 1)
- STK32B (serine/threonine kinase 32B)
- MRPL9 (mitochondrial ribosomal protein L9)
- PLA2G2A (phospholipase A2 group IIA)
- ASPNAT (aspartate N-acetyltransferase)
- ADCK1 (aarF domain containing kinase 1)
- RPS16 (ribosomal protein S16)
- ALOX15 (arachidonate 15-lipoxygenase)
- KLKB1 (kallikrein B1)
- KLF17 (KLF transcription factor 17)
- LTB4R (leukotriene B4 receptor)
- DEPP1 (DEPP autophagy regulator 1)
- OR2L13 (olfactory receptor family 2 subfamily L member 13)
- PARVB (parvin beta)
- NVL (nuclear VCP like)
- OR1F1 (olfactory receptor family 1 subfamily F member 1)
- MAP4K4 (mitogen-activated protein kinase kinase kinase kinase 4)
- WDR91 (WD repeat domain 91)
- OR4F16 (olfactory receptor family 4 subfamily F member 16)
- RBM33 (RNA binding motif protein 33)
- PRG3 (proteoglycan 3, pro eosinophil major basic protein 2)
- MARK4 (microtubule affinity regulating kinase 4)
- OLFML3 (olfactomedin like 3)
- CYP2C18 (cytochrome P450 family 2 subfamily C member 18)
- PPP2CB (protein phosphatase 2 catalytic subunit beta)
- ANTXR1 (ANTXR cell adhesion molecule 1)
- LSM11 (LSM11, U7 small nuclear RNA associated)
- SERPINA12 (serpin family A member 12)
- EFNA1 (ephrin A1)
- TMEM177 (transmembrane protein 177)
- GSTM4 (glutathione S-transferase mu 4)
- OR9G1 (olfactory receptor family 9 subfamily G member 1)
- HBA1 (hemoglobin subunit alpha 1)

Study: PMC3117129
